SREBP signaling pathway
Homo sapiens, Harmonizome dataset GO Biological Process Annotations 2023

A series of molecular signals from the endoplasmic reticulum to the nucleus generated as a consequence of decreased levels of one or more sterols (and in some yeast, changes in oxygen levels) and which proceeds through activation of a sterol response element binding transcription factor (SREBP) to result in up-regulation of target gene transcription. (Gene Ontology, GO_0032933)

Link: http://amigo.geneontology.org/amigo/term/GO_0032933
Set type: biological process
Association: gene-biological process associations from curated gene annotations
Measurement: association by literature curation

Genes (8):
INSIG2, SREBF1, SREBF2, ARHGEF10L, SH2D2A, ERLIN1, ERLIN2, INSIG1
